Cell type: Memory cell, Spleen
Species: Mus musculus
Database: CellMarker 2.0
Papers: Essential Role for CD30-Transglutaminase 2 Axis in Memory Th1 and Th17 Cell Generation. Frontiers in immunology 2020 (PMID 32793209)
Tissue: Spleen
Condition: normal

Marker genes (3):
- Sell (selectin, lymphocyte): reported as CD62L; experiment (PMID 32793209)
- IL-7Rα: experiment (PMID 32793209)
- Cd44 (CD44 antigen): experiment (PMID 32793209)
